Organism: Homo sapiens
Source: DGIdb

Targets (5):
- KCNQ3 (potassium voltage-gated channel subfamily Q member 3): activator; ChEMBL
- KCNQ5 (potassium voltage-gated channel subfamily Q member 5): activator; ChEMBL, GuideToPharmacology
- KCNQ2 (potassium voltage-gated channel subfamily Q member 2): activator; ChEMBL, GuideToPharmacology
- KCNQ4 (potassium voltage-gated channel subfamily Q member 4): activator; ChEMBL, GuideToPharmacology
- KCNMA1 (potassium calcium-activated channel subfamily M alpha 1): activator, potentiator; ChEMBL, GuideToPharmacology

Compound: FLINDOKALNER
